Organism: Homo sapiens
Source: Enrichr library ARCHS4 Kinases Coexp
Set type: genes whose expression correlates most with the named gene across public RNA-seq samples
Resource: http://amp.pharm.mssm.edu/archs4

Genes (299):
APBB1IP SELL TBC1D10C YPEL3 FGD3 IFITM2 GLT1D1 IL10RA PPM1M ITGB2 TYROBP INPP5D LILRA2 DOCK8 CD4 NCF1B ARHGEF1 TCIRG1 SIGLEC14 ARHGAP45 DENND1C CD300LB MMP25 NLRC4 SASH3
SIGLEC9 CYTH1 RNASET2 MX2 GRK6 HCK CTSS FCGR3A RAB43 TYK2 VNN2 TNFSF13 DBNL PRR13 IL4R C5AR1 CCR1 MPEG1 PSD4 TXNIP FCGR3B TYMP MYO1F STX11 DEF6
CD53 RIN3 S1PR4 TAP2 SPI1 ZBTB7B EHBP1L1 MXD1 LILRA1 TRIM14 SH3BP2 STK40 FGR TNFRSF1A SH3BP1 ADGRE2 AKNA HRH2 VASP MGAT1 NOD2 OSCAR GNAI2 SIPA1 ITGAL
ARHGAP25 HLA-C GRK2 MSRB1 COTL1 RNPEPL1 RIPOR2 VSIR HK3 LIMD2 MOB3A BTN3A3 TMC8 LST1 IRF1 FAM157A SLC12A9 GMIP RASSF2 AC093162.5 LCP2 AC018755.18 SIRPB2 ANXA11 ADGRG3
LILRA6 IRF7 FERMT3 TAP1 KLF13 B3GNT8 RPS6KA1 SBNO2 XPO6 PIK3CD PARP12 CTDSP1 DOK2 NCKAP1L STXBP2 AOAH MYO1G NCF4 CEACAM3 IL6R NADK BTN3A1 FPR1 UNC93B1 DPEP2
LILRB2 FMNL1 CSF2RB THEMIS2 ABTB1 TMC6 ZDHHC18 CPPED1 MYO9B SIGLEC5 LFNG MAP3K3 HLA-A DOCK2 ADAM8 NCF1 HCLS1 LRCH4 SUN2 NCF2 TRAF3IP3 STAT6 R3HDM4 PTPRJ PILRA
CSF3R ZYX MICAL1 NCF1C UBA7 CD37 IL16 PLEKHO2 TMEM71 OR52K3P SEPTIN1 MEFV SEMA4D GIMAP8 LRP10 BCL3 FES SHKBP1 IRF9 TRIM21 MYD88 CXCR1 ARHGAP9 CSK LSP1
WAS LYN SYK PSTPIP1 TGFB1 NAGK IRF2 MNDA NBEAL2 LITAF GLIPR2 VAV1 RNF149 GBP3 FPR2 ALOX5AP CFP LRRC25 GMFG CORO1A PRKCD RASAL3 SECTM1 BCL6 CXCR2
TNFSF12 RASSF5 CORO7 UNC13D ATG16L2 NLRC5 TREM1 ICAM3 RAC2 LILRB3 CYBA GSTK1 TRAPPC14 GSDMD RHOG MVP RGS19 TNFRSF10C PARP10 TLR2 ITGAX ITGAM ARHGAP30 TRANK1 RNF166
IL17RA NLRP6 ADGRE3 CD3E CASP1 DOK3 ACAP1 SQOR CCDC88B TLR8 SMAP2 TNFRSF1B CYTIP CDC42SE1 RGS14 NFAM1 RASGRP2 PTPN6 RNF19B LAPTM5 PTAFR SIRPB1 RASGRP4 ADGRE5 TFEB
TIPE2 ARHGAP27 PTK2B TLR1 GBP2 ITM2B EFHD2 ABCA7 STK17B MAN2B1 PIK3R5 ARHGAP4 JAK3 SAP25 AQP9 AP5B1 ARRB2 TNFRSF14 HLA-E CYBC1 SIGLEC10 SLC11A1 PPP1R18 KCNQ1 PROK2
LILRA5 CLEC7A ALOX5 P2RY13 FFAR2 C19orf38 EML3 ADCY7 JAML ATP2A3 SNX20 SELPLG PARVG CYTH4 RARA C11orf21 LCP1 LGALS9 EVI2B WIPF1 ARAP1 APOBEC3A PLCB2 HLA-B

Gene set: RIPK3 human kinase ARCHS4 coexpression
